Gene class: Elevated expression in Pancreas epithelial cells (cell type (protein)) (part 2 of 2)
Species: Homo sapiens
Database: Human Protein Atlas

Genes, continued:
- EFCAB14: (group enriched, 3284656.9 Intensity)
- BLZF1: (group enriched, 218510.6 Intensity)
- RPL7A: (cell type enhanced, 476174185.2 Intensity)
- ARL1: (cell type enhanced, 63594835.9 Intensity)
- KRT13: (group enriched, 3495894.3 Intensity)
- CRYBG3: (cell type enhanced, 281223.4 Intensity)
- RBPJL: (cell type enriched, 2407007.8 Intensity)
- PGM3: (cell type enhanced, 76578495.9 Intensity)
- MGAT5: (cell type enhanced, 382078.1 Intensity)
- TRIP11: (cell type enhanced, 56248009.8 Intensity)
- VMAC: (group enriched, 462001.1 Intensity)
- CHID1: (group enriched, 107917179.5 Intensity)
- RPLP2: (cell type enhanced, 271729338.9 Intensity)
- HDDC3: (cell type enhanced, 4409230.3 Intensity)
- RPL9 (ribosomal protein L9): (group enriched, 171514835.1 Intensity)
- COPA: (cell type enhanced, 424666937.3 Intensity)
- SDF2L1: (group enriched, 21484436.8 Intensity)
- RPL7 (ribosomal protein L7): (group enriched, 588866360.1 Intensity)
- PLTP (phospholipid transfer protein): (cell type enhanced, 4876324.8 Intensity)
- RPS6: (cell type enhanced, 218431930.6 Intensity)
- HS2ST1: (cell type enhanced, 5177258.0 Intensity)
- HS6ST2: (cell type enriched, 624787.3 Intensity)
- ESRRB: (cell type enhanced, 387251.7 Intensity)
- PPP1R15B: (cell type enriched, 85517.3 Intensity)
- GPC2: (cell type enriched, 209608.7 Intensity)
- SLC43A1: (group enriched, 6451698.6 Intensity)
- MORF4L1: (cell type enhanced, 4863521.0 Intensity)
- TMEM214: (cell type enriched, 376567239.8 Intensity)
- IFI44: (group enriched, 121446.2 Intensity)
- SEL1L3: (group enriched, 112190.7 Intensity)
- ALDH1L2 (aldehyde dehydrogenase 1 family member L2): (cell type enhanced, 548253034.9 Intensity)
- GOLPH3L: (cell type enhanced, 12322374.2 Intensity)
- LARP1B (La ribonucleoprotein 1B): (group enriched, 816710.1 Intensity)
- CELA3B: (group enriched, 243473673.2 Intensity)
- MCTP2: (cell type enhanced, 1393682.4 Intensity)
- EPHX1: (cell type enhanced, 1362602067.4 Intensity)
- SSR3: (cell type enriched, 95455850.7 Intensity)
- STN1: (cell type enhanced, 444682.5 Intensity)
- UBA5 (ubiquitin like modifier activating enzyme 5): (cell type enhanced, 33690144.1 Intensity)
- GP2: (group enriched, 276537596.5 Intensity)
- RPLP0: (cell type enhanced, 352935686.8 Intensity)
- RPL5: (group enriched, 180340998.1 Intensity)
- SNTB1: (cell type enhanced, 73390659.4 Intensity)
- IMPA2: (cell type enhanced, 191384053.3 Intensity)
- FAM162A: (cell type enhanced, 77594859.9 Intensity)
- ATP23: (group enriched, 177239.3 Intensity)
- PLA2G1B: (group enriched, 10018921.7 Intensity)
- ALG12: (cell type enhanced, 5555459.3 Intensity)
- SEC11A: (cell type enhanced, 63917453.0 Intensity)
- TYW1: (group enriched, 286562.7 Intensity)
- TIMM10B: (cell type enhanced, 1119239.2 Intensity)
- PARP12: (cell type enhanced, 16873572.6 Intensity)
- TESC: (cell type enhanced, 5670602.4 Intensity)
- TM2D3: (cell type enhanced, 131162.8 Intensity)
- TXNDC11 (thioredoxin domain containing 11): (cell type enhanced, 1087082.7 Intensity)
- METTL2B: (group enriched, 86869.9 Intensity)
- XPNPEP1: (group enriched, 113186686.6 Intensity)
- TLCD1: (group enriched, 6719.1 Intensity)
- ARL5B: (cell type enhanced, 845281.6 Intensity)
- ALG8: (cell type enhanced, 3070191.4 Intensity)
- TENT5C: (cell type enhanced, 2910685.5 Intensity)
- DNAJC3: (group enriched, 89108104.7 Intensity)
- RPL12: (cell type enhanced, 402864098.5 Intensity)
- RPS8: (cell type enhanced, 283645214.8 Intensity)
- MLEC: (cell type enhanced, 151416426.2 Intensity)
- RERG: (group enriched, 589096.9 Intensity)
- RNFT1: (cell type enhanced, 594400.3 Intensity)
- RPL4: (group enriched, 769765592.8 Intensity)
- CDK4: (cell type enhanced, 351103.8 Intensity)
- RPUSD3: (cell type enhanced, 450699.4 Intensity)
- CBS: (group enriched, 37494156.8 Intensity)
- KCNJ5: (group enriched, 1202798.6 Intensity)
- AMY2B: (group enriched, 303641269.0 Intensity)
- RPL28: (cell type enhanced, 156692112.6 Intensity)
- FOCAD: (cell type enhanced, 9995018.7 Intensity)
- METAP1D: (cell type enhanced, 72900.1 Intensity)
- HSPA5 (heat shock protein family A (Hsp70) member 5): (group enriched, 4161589296.1 Intensity)
- RPL18: (group enriched, 529647050.8 Intensity)
- UAP1: (cell type enhanced, 11706915.9 Intensity)
- TNIP2: (cell type enhanced, 7850355.8 Intensity)
- RPL18A: (group enriched, 86207375.6 Intensity)
- RPS13: (cell type enhanced, 418781723.0 Intensity)
- IBTK: (cell type enhanced, 164783.4 Intensity)
- MGAT4A: (cell type enhanced, 672836.7 Intensity)
- ENPP1: (group enriched, 49710239.9 Intensity)
- RPL23A: (cell type enhanced, 421169795.4 Intensity)
- PYCR1: (group enriched, 55257266.4 Intensity)
- CTRL: (group enriched, 224285244.6 Intensity)
- SEL1L: (group enriched, 67145946.6 Intensity)
- PRSS3: (group enriched, 141497303.3 Intensity)
- RPS18: (group enriched, 596667649.6 Intensity)
- UST: (group enriched, 365234.6 Intensity)
- RPL3L: (group enriched, 48049145.7 Intensity)
- TMBIM6: (cell type enhanced, 2584759.8 Intensity)
- PPIB: (cell type enhanced, 781642625.4 Intensity)
- CYP2R1 (cytochrome P450 family 2 subfamily R member 1): (cell type enriched, 70151.9 Intensity)
- ERP44: (cell type enhanced, 178192125.7 Intensity)
- PWWP2B: (group enriched, 137791.1 Intensity)
- SND1: (cell type enhanced, 1211092842.3 Intensity)
- RPS3: (group enriched, 754297243.8 Intensity)
- PPARA: (cell type enriched, 1550326.9 Intensity)
- CHD9: (group enriched, 5207426.2 Intensity)
- GALNT1: (group enriched, 17279214.3 Intensity)
- ZNHIT2: (group enriched, 693033.8 Intensity)
- FAAH2: (group enriched, 202249.5 Intensity)
- TTLL2 (tubulin tyrosine ligase like 2): (cell type enriched, 97252.8 Intensity)
- IL17RE: (cell type enriched, 39749.8 Intensity)
- IFRD2: (cell type enhanced, 2729426.0 Intensity)
- CDNF: (group enriched, 188557.4 Intensity)
- TMX2: (cell type enhanced, 24004064.8 Intensity)
- GPR107: (cell type enhanced, 21851477.3 Intensity)
- SLC30A5: (cell type enhanced, 1116475.9 Intensity)
- CENPF: (group enriched, 193136.0 Intensity)
- TBC1D30: (group enriched, 177134.5 Intensity)
- ARFRP1: (group enriched, 1215361.9 Intensity)
- RPL10A: (group enriched, 460755345.1 Intensity)
- ELOVL7: (cell type enhanced, 944079.8 Intensity)
- TMEM181: (cell type enhanced, 2016626.8 Intensity)
- EIF2B2: (cell type enhanced, 4434438.1 Intensity)
- WLS (Wnt ligand secretion mediator): (cell type enhanced, 3124434.7 Intensity)
- LARGE2: (cell type enhanced, 164620.2 Intensity)
- RPL21: (group enriched, 146612404.3 Intensity)
- RPS14: (group enriched, 289185099.9 Intensity)
- GNMT: (group enriched, 46833205.6 Intensity)
- ACSM6: (group enriched, 364532.5 Intensity)
- PRAMEF17 (PRAME family member 17): (group enriched, 21747.5 Intensity)
- SCLY: (cell type enhanced, 39741299.0 Intensity)
- C2CD2L: (cell type enriched, 7030570.9 Intensity)
- CTRC (chymotrypsin C): (group enriched, 811243538.0 Intensity)
- SEC24D: (group enriched, 31390469.1 Intensity)
- RPS15: (group enriched, 16196501.1 Intensity)
- GNPNAT1 (glucosamine-phosphate N-acetyltransferase 1): (group enriched, 6131856.5 Intensity)
- ATP8B1: (group enriched, 6080243.4 Intensity)
- PDE11A: (cell type enriched, 5166.2 Intensity)
- ALG5: (cell type enhanced, 71038380.3 Intensity)
- TMEM131: (cell type enhanced, 845379.9 Intensity)
- SLC41A2: (group enriched, 170392.5 Intensity)
- LARP4: (cell type enhanced, 639277.4 Intensity)
- ATG4A: (cell type enhanced, 54156.2 Intensity)
- CLPTM1L: (cell type enhanced, 11442746.2 Intensity)
- PIGX: (group enriched, 149026.1 Intensity)
- OS9: (cell type enhanced, 12867913.2 Intensity)
- PCMTD1: (group enriched, 294220.1 Intensity)
- MANSC1: (cell type enhanced, 303173.2 Intensity)
- TRABD: (cell type enhanced, 6343370.5 Intensity)
- HAS1: (cell type enhanced, 17682.8 Intensity)
- BCAT1: (group enriched, 50177533.4 Intensity)
- OR13F1: (cell type enriched, 26331.8 Intensity)
- LRIG1: (cell type enhanced, 3189963.8 Intensity)
- COPB1: (cell type enhanced, 158383863.9 Intensity)
- RPS10: (cell type enhanced, 357918418.0 Intensity)
- HDLBP: (cell type enriched, 746120818.5 Intensity)
- CRACR2A: (group enriched, 2526568.4 Intensity)
- CNPY1 (canopy FGF signaling regulator 1): (cell type enriched, 16734.0 Intensity)
- MANBAL: (cell type enhanced, 184915.5 Intensity)
- B3GALNT1: (group enriched, 347267.6 Intensity)
- FAM3C: (group enriched, 26415405.3 Intensity)
- RPS27L: (group enriched, 60768325.8 Intensity)
- DNAJC25: (cell type enhanced, 1840596.2 Intensity)
- SEC61A1: (group enriched, 246358501.8 Intensity)
- DPEP1: (group enriched, 188098496.7 Intensity)
- RPN1: (cell type enhanced, 1266875052.4 Intensity)
- KDELR3: (cell type enriched, 2911896.4 Intensity)
- KLB: (group enriched, 59823.5 Intensity)
- SLC39A5: (cell type enhanced, 1196605.8 Intensity)
- GNPAT: (group enriched, 1765287.5 Intensity)
- SRP19: (cell type enhanced, 2343193.2 Intensity)
- PSAT1: (cell type enhanced, 297684652.9 Intensity)
- SYBU: (cell type enhanced, 2255242.2 Intensity)
- TMEM97: (cell type enriched, 94625474.4 Intensity)
- RIOK3: (cell type enhanced, 639559.1 Intensity)
- SELENON: (cell type enhanced, 363694.3 Intensity)
- EIF2B4: (cell type enhanced, 35020295.9 Intensity)
- PNLIPRP1: (group enriched, 74429878.6 Intensity)
- TMEM238: (cell type enhanced, 332632.7 Intensity)
- GALNT10: (cell type enhanced, 665373.7 Intensity)
- GATM (glycine amidinotransferase): (group enriched, 3638553861.7 Intensity)
- RPL6: (cell type enhanced, 913679625.2 Intensity)
- TATDN2: (group enriched, 141415.3 Intensity)
- EMC3 (ER membrane protein complex subunit 3): (cell type enhanced, 3843756.1 Intensity)
- ENTPD7: (group enriched, 866470.9 Intensity)
- CARS1: (cell type enhanced, 75917903.9 Intensity)
- SEC63: (cell type enhanced, 60046637.3 Intensity)
- WRN: (group enriched, 663614.5 Intensity)
- DHX32: (cell type enhanced, 4976645.9 Intensity)
- TMEM208: (group enriched, 363428.5 Intensity)
- MANF: (group enriched, 15861463.6 Intensity)
- SAR1B: (group enriched, 6613848.1 Intensity)
- SEMA4G: (group enriched, 87555.6 Intensity)
- CCDC47: (cell type enhanced, 31995852.4 Intensity)
- TMED2: (group enriched, 31336716.3 Intensity)
- RPS3A: (cell type enhanced, 275234116.5 Intensity)
- FCHSD1: (group enriched, 11949395.4 Intensity)
- FAM3A: (cell type enhanced, 941118.1 Intensity)
- TSPAN6: (cell type enhanced, 317934.3 Intensity)
- GPATCH1: (cell type enhanced, 1325142.0 Intensity)
- FBXO2: (group enriched, 11802191.5 Intensity)
- PLEKHH1: (cell type enriched, 42867.3 Intensity)
- TMEM87A: (cell type enhanced, 5700523.9 Intensity)
- PLCH1: (cell type enhanced, 3129622.6 Intensity)
- EI24: (cell type enhanced, 7092705.7 Intensity)
- SRP68 (signal recognition particle 68): (cell type enhanced, 54222799.9 Intensity)
- DOLK (dolichol kinase): (group enriched, 743266.5 Intensity)
- RLN1: (cell type enhanced, 88223.4 Intensity)
- TRAM1: (cell type enriched, 75742456.5 Intensity)
- SPCS2: (cell type enhanced, 65789388.7 Intensity)
- ODAD3: (group enriched, 19915150.3 Intensity)
- MON1B: (cell type enhanced, 403959.1 Intensity)
- TMEM254: (cell type enhanced, 270761.2 Intensity)
- BCL2L15: (group enriched, 1899269.0 Intensity)
- TMED6: (group enriched, 9311706.9 Intensity)
- ITPRIPL2: (cell type enriched, 363388.6 Intensity)
- RACK1: (cell type enhanced, 484279737.9 Intensity)
- ACER3: (cell type enhanced, 20920.7 Intensity)
- UFL1: (cell type enhanced, 202549547.6 Intensity)
- PARL: (cell type enhanced, 1973968.1 Intensity)
- EVA1A: (cell type enhanced, 15155252.1 Intensity)
- PIGM: (cell type enhanced, 515582.1 Intensity)
- HSD3B7: (group enriched, 272414.5 Intensity)
- TSGA13: (cell type enriched, 25873.0 Intensity)
- CPB1: (group enriched, 5550533688.8 Intensity)
- SYVN1 (synoviolin 1): (cell type enhanced, 10556226.9 Intensity)
- ALG9: (group enriched, 8247145.8 Intensity)
- AGA: (cell type enhanced, 2028243.0 Intensity)
- KDM3A: (group enriched, 461166.8 Intensity)
- MTHFD1L: (cell type enhanced, 11346761.7 Intensity)
- PFKFB4: (cell type enhanced, 922371.1 Intensity)
- NR5A2: (group enriched, 156203.5 Intensity)
- CLPS: (group enriched, 260329677.8 Intensity)
- PROM1: (cell type enhanced, 163746.2 Intensity)
- PRSS2: (group enriched, 741541507.9 Intensity)
- KDELR2: (group enriched, 6062756.5 Intensity)
- B3GALNT2: (cell type enriched, 1567344.1 Intensity)
- MTHFD2L: (cell type enhanced, 343270.5 Intensity)
- FOXJ3: (cell type enhanced, 251191.9 Intensity)
- SPCS3 (signal peptidase complex subunit 3): (group enriched, 92167026.4 Intensity)
- SMPDL3B: (group enriched, 19126865.4 Intensity)
- SLC38A12 (solute carrier family 38 member 12): (group enriched, 405114.4 Intensity)
- ARFGAP3: (cell type enhanced, 21376549.1 Intensity)
- CDK5RAP3: (cell type enhanced, 49346385.8 Intensity)
- HID1: (cell type enhanced, 34729828.6 Intensity)
- CYP7B1: (cell type enhanced, 5179432.2 Intensity)
- TM9SF1: (cell type enhanced, 10212036.2 Intensity)
- RPN2: (group enriched, 702776384.7 Intensity)
- ALG11: (cell type enhanced, 7142951.7 Intensity)
- RPLP1: (cell type enhanced, 420452.9 Intensity)
- ST6GALNAC4 (ST6 N-acetylgalactosaminide alpha-2,6-sialyltransferase 4): (group enriched, 657836.6 Intensity)
- CELA2A: (group enriched, 658196886.6 Intensity)
- TMEM219: (cell type enhanced, 923541.1 Intensity)
- CD74: (group enriched, 20762691.4 Intensity)
- BPNT2 (3'(2'), 5'-bisphosphate nucleotidase 2): (cell type enhanced, 15598604.2 Intensity)
- RPS23 (ribosomal protein S23): (cell type enhanced, 50204808.2 Intensity)
- STT3B: (cell type enhanced, 84452880.3 Intensity)
- MUC1 (mucin 1, cell surface associated): (cell type enhanced, 11168905.2 Intensity)
- ERN1: (group enriched, 12520.0 Intensity)
- SLC12A8: (group enriched, 392266.8 Intensity)
- MARS2: (group enriched, 6038248.9 Intensity)
- TMED9: (cell type enhanced, 199929199.3 Intensity)
- BHLHA15: (cell type enriched, 4060962.3 Intensity)
- RPL8: (group enriched, 534799492.0 Intensity)
- CTRB1: (group enriched, 14879823.1 Intensity)
- GFPT1: (cell type enhanced, 248983423.3 Intensity)
- YIF1A: (cell type enhanced, 823060.3 Intensity)
- RPL35: (cell type enhanced, 127011148.3 Intensity)
- RPL32: (group enriched, 65240013.3 Intensity)
- NOMO1: (cell type enhanced, 6803768.5 Intensity)
- PCNX1: (group enriched, 2056811.0 Intensity)
- KBTBD7: (group enriched, 159304.3 Intensity)
- GOLPH3: (cell type enriched, 8916242.4 Intensity)
- BEGAIN: (group enriched, 230909.1 Intensity)
- MS4A14: (cell type enriched, 5227677.4 Intensity)
- SLC35C1: (group enriched, 656879.9 Intensity)
- ALG1: (cell type enhanced, 49038931.5 Intensity)
- ATF2: (cell type enhanced, 291167.9 Intensity)
- CUZD1 (CUB and zona pellucida like domains 1): (group enriched, 20854287.2 Intensity)
- PLPP6: (cell type enhanced, 1952861.3 Intensity)
- PDIA2: (group enriched, 2706899764.3 Intensity)
- RPL13: (cell type enhanced, 960018526.3 Intensity)
- ODR4: (cell type enhanced, 15676088.3 Intensity)
- CCDC186 (coiled-coil domain containing 186): (cell type enhanced, 3213979.3 Intensity)
- ALDH18A1: (group enriched, 249804164.7 Intensity)
- QSOX2: (group enriched, 9013274.8 Intensity)
- RND1: (cell type enriched, 72002.9 Intensity)
- TGFBR3L (transforming growth factor beta receptor 3 like): (cell type enriched, 45300.3 Intensity)
- SLC33A1 (solute carrier family 33 member 1): (cell type enhanced, 35973076.1 Intensity)
- MET: (group enriched, 2481523.2 Intensity)
- NUCB2: (group enriched, 314343268.6 Intensity)
- SSR1: (group enriched, 355090254.0 Intensity)
- SELENOK (selenoprotein K): (group enriched, 827680.2 Intensity)
- COPE: (cell type enhanced, 66707317.1 Intensity)
- RPL26: (cell type enhanced, 221894730.1 Intensity)
- NDST1: (cell type enhanced, 2385041.9 Intensity)
- SUPT20H (SPT20 homolog, SAGA complex component): (cell type enhanced, 1268791.1 Intensity)
- SMIM15: (group enriched, 233543.8 Intensity)
- GPR180: (cell type enhanced, 1054988.8 Intensity)
- REG1B: (group enriched, 283286.8 Intensity)
- PXYLP1: (group enriched, 161556.1 Intensity)
- DMD: (group enriched, 212486517.4 Intensity)
- RPL15: (group enriched, 516519648.6 Intensity)
- GH1: (group enriched, 1523169.8 Intensity)
- CCNA1: (cell type enriched, 27331.1 Intensity)
- HSPA13: (group enriched, 17492525.1 Intensity)
- MCFD2: (cell type enhanced, 14139104.3 Intensity)
- GCAT: (cell type enhanced, 38180876.4 Intensity)
- GMPPB: (cell type enhanced, 45653797.4 Intensity)
- CHRM3: (group enriched, 148625.2 Intensity)
- CRACR2B: (group enriched, 711232.4 Intensity)
- MYO5C: (cell type enhanced, 19806003.2 Intensity)
- SERPINI2: (group enriched, 75230086.1 Intensity)
- PDIA5: (cell type enhanced, 37008100.1 Intensity)
- ERO1B: (group enriched, 68747035.6 Intensity)
- TMED10: (cell type enhanced, 318492972.8 Intensity)
- SLC35B1: (cell type enriched, 5261290.0 Intensity)
- JAKMIP1: (group enriched, 12950671.9 Intensity)
- COCH (cochlin): (cell type enhanced, 7935916.9 Intensity)
- DNAJB11: (cell type enhanced, 77960554.1 Intensity)
- RPS24: (cell type enhanced, 25117068.9 Intensity)
- SPCS1 (signal peptidase complex subunit 1): (cell type enriched, 56626015.0 Intensity)
- RPS11: (cell type enhanced, 241530879.7 Intensity)
